Organism: Homo sapiens
Source: Probes & Drugs

Targets (8):
- CDKL3 (cyclin dependent kinase like 3): biochemical pActivity 6.84
- MAPK10 (mitogen-activated protein kinase 10): biochemical pActivity 7.0
- CCND3 (cyclin D3): biochemical pActivity 6.72
- TAF1L (TATA-box binding protein associated factor 1 like): biochemical pActivity 6.91
- EIF2AK4 (eukaryotic translation initiation factor 2 alpha kinase 4): inhibitor; biochemical pActivity 8.3; cellular pActivity 6.84
- CDKL2 (cyclin dependent kinase like 2): biochemical pActivity 6.78
- CDK6 (cyclin dependent kinase 6): biochemical pActivity 6.72
- CDKL4 (cyclin dependent kinase like 4): biochemical pActivity 6.93

Compound: GCN2-IN-7
